Set: periventricular stratum of r9Lim
Species: Mus musculus
Database: Enrichr library Allen Brain Atlas
Set type: genes expressed above or below the brain average in a brain structure
Resource: http://www.brain-map.org/

Up-regulated or higher (301):
Rtl5, Mmaa, Degs1, Coro2a, Lims1, Cep120, Lgals1, A4galt, Sgpp1, Zfp516, Tssc4, Mnx1, Trmt112, Lrsam1, Kctd10, Mad1l1, Clcn5, Itfg2, Lmf1, Plin2, Apc2, Galr2, Snx32, Vit, Fasn,
Echs1, Parvb, Exog, Myh7, Gabra6, Morn4, Grem2, Mvd, Kcnj14, Cspp1, Ptov1, Cradd, Mfsd1, Snx22, H1f8, C5ORF15, Mip, Scrib, Slc10a4, ZNF688, Ptgr2, S100a10, Mc4r, Cnmd, C16ORF92,
Atic, Spr, Map2k2, Elp3, Dtna, Col8a1, Antkmt, Phox2b, Adamts10, Pnma5, Lad1, Lhfpl2, Trappc5, Hadha, Ano10, Ebf2, Dmac2l, Ubxn7, Ifne, Dydc2, Tgif2lx1, C19ORF44, Txn1, Slc22a13, Mgat4a,
Ano6, C5ar1, Prpf3, Crk, Tmem43, Wif1, Suox, Cul4b, Endog, F9, Ndufaf1, Utp15, Drc10, Uts2, Hoxb2, Vdr, Rrm1, Gyg1, C9ORF89, Tmem216, Npffr2, Pknox1, Hoxa3, TAS2R4, C9ORF117,
Stx2, Tmprss11f, Kif3a, Serpina11, Tagln2, Lmo2, Oat, Leprot, Nsdhl, C1ORF53, Mier3, Gns, Dnajb7, Mdc1, Alms1, Sack1e, Ptpn7, Taf12, Fzd10, Bivm, Mgam, Lpin1, Msto1, Abcc2, Anxa2,
Zc3h6, Atp1b4, Ldhd, Ptpra, Rhag, Lrriq4, Hdac6, Nfatc2ip, Ampd3, Ankrd35, Prdm14, Snx6, Parn, Bpifb2, Cxcl3, Slco1c1, Dcaf4, TTC30A, Gpr176, KIAA1715, Pirt, Klhl34, Wdr45, Prune2, Pacrg,
Dhrs1, Etnk2, Thumpd2, Hoxb4, Lrrc14, TAZ, Atp9b, Gpx1, Arhgef16, Mvk, C1galt1c1, Cpt1a, Pros1, F7, Neurl3, Prdx6, Cenpp, Mtor, Tacr3, Fut4, Sec24a, Exoc5, Bmx, Kcnj8, Krt32,
Edil3, Catsper3, Mab21l2, Rem1, Dffa, Dbh, Bace1, Runx1, Klkb1, Izumo1r, Cyb5r1, Faim, Ift46, Hspb8, Fech, Ehd4, Scn9a, Rnf20, Xcl1, Fam234a, Farsb, Troap, Bcam, Ywhaz, Nhs,
Tshz2, Npff, AW554918, Calcb, Cnr2, Rerg, Itgb1, Slc44a2, Scml4, Bmpr1b, Elf4, Pdcl, Dnase1l1, Tbx6, Hspb1, Rufy4, Gsto1, Gfra3, Morc3, Zmym4, Sema3d, Celsr1, Msn, Slc18a3, Akr1b1,
Zfx, Ptpn18, Itga11, Fgfr3, Amn1, Cst11, Ankrd28, Cda, Acly, Ier3ip1, Mmp27, Nlrc4, Tmem87b, Myot, Hoxa2, Ido1, C2cd2, Ubfd1, Samhd1, Tbl1x, Dnai3, Tspan6, Zc3h12c, Zfp786, Rbms3,
Pnpt1, Gabrr2, SERPINA3, ZNF773, Dnajc25, Unc93a, Cnga4, Spen, Adamtsl2, Asb2, Ppil1, Trappc4, Gal, Alx1, Mrpl10, LOC101929469, Ostc, Skp2, Wt1, Commd8, Sync, Adgrf1, Cdc14a, Micos10, Idh1,
Txnrd3, Layn, Sfxn1, Mmut, Kcna5, Avl9, Abcc8, C19ORF10, Psen1, Ankrd55, Mettl27, Crat, Igfbp3, Abcc5, Hoxb5, Aif1, Cop1, Tns2, Ankrd6, Lrp1b, Adam19, Emd, Lax1, Boc, Stk32a,
ZNF91

Down-regulated or lower (300):
Aadat, Aasdh, Abra, Acp2, Acsm5, Acss1, Aebp2, Agxt, AIM1, Airim, Aldh3a2, Amacr, Ankk1, Anxa10, Anxa13, Apip, Aplf, Apoc4, Araf, Atf7ip2, Atp6v0d1, Azgp1, Bhlha15, Bhlhe23, Bloc1s3,
Bmp15, Bnip2, Bpifb4, Brox, Bspry, C10ORF32, C11ORF24, C14ORF105, C14ORF39, C16ORF70, C1qtnf2, C1rl, C5ORF30, C7ORF62, C8g, C9ORF135, C9ORF152, C9ORF78, Calhm2, Calml4, Cbx2, Cbx7, Ccdc110, Ccdc157, Ccdc158,
CCDC169-SOHLH2, Ccdc68, Cd40, Cd5, Cd69, Cd7, Cd84, Cd86, Cdhr5, Cdx1, Cenpm, Cgrrf1, Chac2, Cirbp, Clip1, Clrn1, Cog2, Coro1a, Cpt1b, Cpxm2, Crbn, Ctse, Cwc15, Cwc27, CYP3A5,
Dars2, Dcakd, Ddb2, Ddx46, Dennd1c, Dhfr, Dmrt1, Dnajb11, Dnase1l3, Dpagt1, Dscam, Dtx2, Eif3m, Elmod2, Emcn, Emp3, Eng, Epha5, Etv2, Fam110a, Fam161a, Fam167b, Fam20b, Fam32a, Fancb,
Fank1, Fbxl8, Fbxo4, Fbxo43, Fcamr, Fcna, Fgb, Fgf3, Fgg, Fkbp14, Flcn, Ftsj1, FUT10, Gatd1, Gga1, Gli1, Gnl3, Gpr156, Gpr34, Gsdmd, Gypc, Haus4, Hexd, Hgfac, Hyal1,
Icam4, Ido2, Ikbip, Il18, Ing2, Ip6k3, Irak1bp1, Isca1, Isg20, Isl2, Kbtbd4, Kcnk10, Kif3b, Kntc1, Krt13, Larp4b, Lenep, Lipn, Lmbr1, LOC728637, Lrrc3b, Ltb4r1, Ltv1, Lyplal1, Lyrm2,
Mapk7, Mbl2, Mboat2, Mccc2, Mcoln2, Mdfi, Med13l, Med22, Med27, Mef2d, Megf6, Mettl22, Mettl25b, Mfap2, Miox, Mlycd, Mmp12, Mmp8, Mocs3, Morc1, Mprip, Mrpl30, Mrps16, Mtif2, Mtmr2,
Mtx1, Muc20, Myl6b, Myo15a, Nags, Necap2, Nek2, Nipal2, Nle1, Noc4l, Nol11, Nono, Nop16, Nox4, Nrap, Nrk, Nup37, Nup42, Nxnl1, Nxt1, Olah, Or10v1, Or1b1, Or2t1, Or4b1,
Or52j3, Otos, Padi6, Pck2, Pdc, Pdzd8, Pex3, Pla2g1b, Plcl2, Plec, Plekhf1, Plscr1, Poglut2, Pole2, Polr1g, Polr2h, Psmc3ip, Ptges2, Ptprn2, Pwwp2b, Rad9b, Rbm28, Rce1, Rfc4, Rhou,
Rin1, Rmi1, Rnase12, Zfp36, Rnf180, Rnft1, Rpa3, Rrh, Rsph14, Sar1a, Scly, Sectm1b, Serpina6, Sf3b3, Sfxn2, Sh3bp2, Shroom1, Siglecl1, Sirpb1a, Sirt7, Slc15a2, Slc39a8, Smpd2, Snrnp70, Spin4,
Spmip8, Sprr3, Srrt, Stambp, Sult1b1, Sult1c2, Tab2, Taf6l, Tagap, Tbc1d16, Tcea1, Tdrd3, Tex13a, Tgm4, Tia1, Tlcd4, Tm9sf1, Tmem116, Tmem168, Tmem45b, Tmem71, Tox3, Trit1, Tubg2, Tuft1,
Ube2i, Uhrf1, Upb1, Upp2, Wdr37, Wdr62, Xrcc2, Xrcc6, Yipf4, Yipf5, Zbtb8a, Zcchc9, Zdhhc12, Zdhhc4, Zfp143, Zfp28, Zfp46, Zfp473, Zfp518b, Zfp692, ZNF14, ZNF169, ZNF275, Zscan20, Zswim5
